SRPK2 (SRSF protein kinase 2)
Homo sapiens, GTRD 20.06

Method: at least one ChIP-seq meta-cluster of the factor in the promoter, -1000 to +100 bp from the transcription start site

Bound genes (95):
PFKP, LINC01613, RN7SL375P, ATP6V1C2, DCC, LRBA, ENSG00000205971, OR2L3, NMT2, LRRC43, CDCA7L, SPTLC3, ENSG00000261496, ENSG00000274346, SOS1, THOC2, SPTBN2, FMO6P, LINC00877, BTBD8, POLR1HASP, RORA, MYOZ2, ENSG00000278969, CISD2,
HSPG2, FARP2, SYNJ2-IT1, CIBAR1, DRAM2, MAB21L2, HOXC6, ENSG00000253294, AC006460.1, MAP4K1, ENSG00000229332, GDA, GTF2H4, THOC5, ENSG00000069712, ENSG00000279203, C6orf47, RNU1-8P, EZH1, ENSG00000255109, ENSG00000279544, CLEC2D, LINC02142, ADAMTS9, KLRF2,
TCP11L2, TARS3, LINC01653, BCAT1, ENSG00000128438, LINC00640, ENSG00000228536, GIT2, ENSG00000224730, VARS2, FMN2, PTGER4, VCP, ENSG00000184617, FAM184B, LINC02114, ENSG00000260664, AL022310.1, LINC02052, TRCG1P, ENSG00000233830, RNU6-274P, SLTM, ENSG00000267337, ENSG00000151611,
AC025918.1, HR, MROH7, UBE2D3, RAB2A, DYRK4, SYTL2, ENSG00000278678, Y_RNA, ANKRD30BL, ENSG00000236731, DLG1, SPMIP4, LINC01877, KRABD3, ACSS2, ENSG00000279628, HTR3E-AS1, SLC22A11, ENSG00000232220
